Organism: Drosophila melanogaster
Source: Gene Ontology annotations
Aspect: biological process
Evidence codes: IBA biological aspect of ancestor; IEA electronic annotation; IEP expression pattern; IGI genetic interaction; IMP mutant phenotype; NAS non-traceable author statement; TAS traceable author statement

Genes annotated directly (44):
- spi (spitz): involved in, IMP PMID:12967983
- chn (charlatan): involved in, IMP PMID:15703278; IMP PMID:7789767
- Dscam1 (Down syndrome cell adhesion molecule 1): involved in, IMP PMID:12546818
- Ephrin (ephrin): involved in, IMP PMID:22615969
- dmt (dalmatian): involved in, TAS PMID:8060613
- Rho1 (Rho1): involved in, IMP PMID:12642488; IMP PMID:12967983
- sc (scute): involved in, TAS PMID:12142008; IMP PMID:16084506
- mas (masquerade): involved in, IMP PMID:8817456
- mirr (mirror): involved in, IMP PMID:9584101
- cnn (centrosomin): involved in, IMP PMID:8582295
- ase (asense): involved in, NAS PMID:12142008
- Pex1 (Peroxin 1): involved in, IMP PMID:21669930
- pav (pavarotti): involved in, TAS PMID:8060613
- SmD3 (Small ribonucleoprotein particle protein SmD3): involved in, IMP PMID:7789767; IMP PMID:8878684
- pros (prospero): involved in, IMP PMID:11262236; IMP PMID:1720353; IMP PMID:1842358
- spen (split ends): involved in, IMP PMID:15596016
- abd-A (abdominal A): involved in, TAS PMID:8060613
- N (Notch): involved in, IMP PMID:11262238; IEA
- ttk (tramtrack): involved in, TAS PMID:8060613
- CycE (Cyclin E): involved in, IEP PMID:8187637
- Rac1 (Rac1): involved in, IMP PMID:12642488
- hth (homothorax): involved in, IMP PMID:9463350
- vvl (ventral veins lacking): involved in, IMP PMID:12702660; TAS PMID:8060613
- Reph (Regulator of eph expression): involved in, IMP PMID:22615969; IBA
- sens (senseless): involved in, IMP PMID:10975525
- cwo (clockwork orange): involved in, TAS PMID:8060613
- repo (reversed polarity): involved in, IMP PMID:20808815
- ct (cut): involved in, TAS PMID:11810238; TAS PMID:15018941
- l(1)sc (lethal of scute): involved in, NAS PMID:12142008
- insc (inscuteable): involved in, IMP PMID:7615665
- Delta (delta): involved in, IMP PMID:8060613
- Egfr (Epidermal growth factor receptor): involved in, IMP PMID:12967983
- spdo (sanpodo): involved in, TAS PMID:8060613
- trio (trio): involved in, IGI with Lar PMID:10798395; IGI with Rac1 PMID:10798395; IMP PMID:10798395
- Appl (beta amyloid protein precursor-like): involved in, IMP PMID:15385958
- EcR (Ecdysone receptor): involved in, IMP PMID:16267093
- exd (extradenticle): involved in, IMP PMID:9463350
- Eph (Eph receptor tyrosine kinase): involved in, IMP PMID:22615969
- vn (vein): involved in, IMP PMID:12967983
- ac (achaete): involved in, TAS PMID:12142008; IMP PMID:16084506
- alphaTub67C (alpha-Tubulin at 67C): involved in, IMP PMID:9490633
- Npc1b (Niemann-Pick type C-1b): involved in, IMP PMID:2499511
- Ras85D (Ras oncogene at 85D): involved in, IMP PMID:12967983
- neur (neuralized): involved in, IMP PMID:11180964; IMP PMID:8060613

Further genes annotated to more specific terms (10):
Rel, Ube3a, Trim9, egh, Dredd, dl, Dif, dila, fra, Tollo

GO term: peripheral nervous system development
The process whose specific outcome is the progression of the peripheral nervous system over time, from its formation to the mature structure. The peripheral nervous system is one of the two major divisions of the nervous system. Nerves in the PNS connect the central nervous system (CNS) with sensory organs, other organs, muscles, blood vessels and glands.
Identifier: GO:0007422
Parent terms: is a system development; is a animal gross anatomical part developmental process; part of nervous system development
Child terms with annotated genes: peripheral nervous system neuron differentiation (10)
